Organism: Drosophila melanogaster
Source: FlyEnrichr library GO Biological Process GeneRIF
Set type: genes linked to the term through PubMed papers that mention both

Genes (11):
192347 AstA-R1 atl Fign Fmr1 IKKepsilon kat-60L1 Kat60 Sar1 spas Tbce

Set: microtubule severing (GO:0051013)
